Organism: Mus musculus
Source: Alliance of Genome Resources curated wild-type expression (part 12 of 17)
Aspect: anatomical structure
Further genes annotated only to more specific terms: 3832

Genes expressed here, continued:
- Gnb3: (TS28, RT-PCR) PMID:8858601; (TS27, RT-PCR) PMID:20186915
- Zfp169: (TS28, RT-PCR) PMID:31354981
- Gdap6: (TS27, RT-PCR) PMID:10217254; (TS24, RT-PCR) PMID:10217254; 2 more
- Cltc: (TS27, RT-PCR) PMID:12466855; (TS28, western) PMID:29262337; 1 more
- Ercc1: (TS27, RNA in situ) PMID:14651920; (TS21, RNA in situ) PMID:14651920; 3 more
- Ndn: (TS27, western) PMID:10965153; (TS27, western) PMID:24039599; 27 more
- Tas2r143: (TS23, RNA in situ) PMID:21267068
- Mmp9: (TS20, RT-PCR) PMID:35159350; (TS28, RNA in situ) PMID:24952961; 11 more
- Mmgt2: (TS28, knock-in reporter) PMID:24194600
- Pcbp2: (TS21, RT-PCR) PMID:16033648; (TS27, RT-PCR) PMID:16033648
- Nxf7: (TS26, RT-PCR) PMID:11566096; (TS25, RT-PCR) PMID:11566096; 3 more
- Adk: (TS28, RT-PCR)
- Myh7b: (TS28, RT-PCR) PMID:20154144
- Gnasas1: (TS19, RNA in situ) PMID:11118888
- C2: (TS23, RT-PCR) PMID:8138038; (TS27, RT-PCR) PMID:8138038; 2 more
- Mrpl41: (TS28, RT-PCR) PMID:32987154
- Reep5: (TS23, RNA in situ) PMID:21267068
- Herc2: (TS28, RNase protection) PMID:10441737; (TS23, RNA in situ) PMID:21267068; 5 more
- Plekhg4: (TS28, RT-PCR) PMID:15537664
- Scn3a: (TS28, RT-PCR) PMID:22875929
- Atoh7: (TS26, RNA in situ) PMID:24952961; (TS28, RNA in situ) PMID:24952961; 3 more
- Hdac6: (TS28, RNA in situ) PMID:24952961; (TS24, RNA in situ) PMID:24952961; 5 more
- A130040M12Rik: (TS25, RNA in situ) PMID:14651920; (TS21, RNA in situ) PMID:14651920; 1 more
- B2m: (TS28, RT-PCR) PMID:22056358
- Abcb7: (TS28, northern) PMID:16467350; (TS28, northern) PMID:9143506
- Fubp1: (TS21, western) PMID:9739993; (TS28, western) PMID:9739993; 5 more
- Mrps15: (TS28, RT-PCR) PMID:32987154
- Fbln2 (fibulin 2): (TS21, northern) PMID:8850569; (TS27, northern) PMID:8850569
- Slc43a3 (solute carrier family 43, member 3): (TS28, northern) PMID:11704567; (TS28, knock-in reporter) PMID:24194600; 1 more
- Hdc: (TS21, RNA in situ) PMID:24952961; (TS28, RT-PCR) PMID:10821762; 3 more
- Pkm: (TS27, northern) PMID:9545585; (TS22, western) PMID:25261685; 6 more
- Poldip3: (TS27, RT-PCR) PMID:16033648; (TS21, RT-PCR) PMID:16033648
- Wdr37: (TS23, RNA in situ) PMID:21267068
- mt-Nd3: (TS28, RT-PCR)
- Nfe2l1: (TS28, RNA in situ) PMID:24952961; (TS21, RNA in situ) PMID:24952961; 5 more
- Mir200b: (TS23, RT-PCR) PMID:37679839
- Taar6: (TS28, knock-in reporter) PMID:24194600
- Thsd7a: (TS28, knock-in reporter) PMID:24194600
- Hat1: (TS23, RNA in situ) PMID:21267068
- Stra8: (TS23, RNA in situ) PMID:21267068
- Tac1: (TS28, RNA in situ) PMID:24952961; (TS21, RNA in situ) PMID:24952961; 5 more
- Tmem61: (TS28, RT-PCR) PMID:29716997
- Tcf3: (TS19, RNA in situ) PMID:24952961; (TS28, northern) PMID:8001124; 4 more
- Stk24: (TS24, western) PMID:24872548; (TS22, western) PMID:24872548; 7 more
- Calcr: (TS23, RT-PCR) PMID:9886862; (TS28, RNA in situ) PMID:24952961; 7 more
- Enox2: (TS21, RT-PCR) PMID:16033648
- Ackr4: (TS28, RT-PCR)
- Smoc1: (TS28, knock-in reporter) PMID:24194600
- Prdx6: (TS28, northern) PMID:10395907
- Nras: (TS26, RT-PCR) PMID:27775065; (TS22, RNA in situ) PMID:15582152; 2 more
- Agt: (TS26, RNA in situ) PMID:24952961; (TS28, RNA in situ) PMID:24952961
- Ankmy2: (TS23, RNA in situ) PMID:21267068
- Cerk: (TS26, RNA in situ) PMID:24952961; (TS19, RNA in situ) PMID:24952961; 4 more
- Gk: (TS28, RT-PCR) PMID:15845384; (TS27, RT-PCR) PMID:15845384; 1 more
- Sema3e (sema domain, immunoglobulin domain (Ig), short basic domain, secreted, (semaphorin) 3E): (TS26, RNA in situ) PMID:24952961; (TS21, RNA in situ) PMID:24952961; 3 more
- Naxe: (TS28, knock-in reporter) PMID:24194600
- Bdkrb2: (TS20, RNA in situ) PMID:23132855; (TS19, RNA in situ) PMID:23132855
- Scpep1: (TS21, RNA in situ) PMID:24952961; (TS28, immunohistochemistry) PMID:16461364; 9 more
- Por: (TS21, RNA in situ) PMID:10633870; (TS24, RNA in situ) PMID:10633870
- Clk1: (TS28, northern) PMID:9307018
- Kif26b: (TS28, knock-in reporter) PMID:24194600
- Ppp2r2b: (TS23, RNA in situ) PMID:21267068
- Litaf: (TS28, northern) PMID:15025820
- 4930481A15Rik: (TS28, RT-PCR) PMID:29716997
- Tlx3: (TS28, RNA in situ) PMID:24952961; (TS19, RNA in situ) PMID:24952961; 3 more
- Inpp5b: (TS28, northern) PMID:9593760; (TS28, RT-PCR) PMID:9593760
- Megf11: (TS20, RT-PCR) PMID:19915564
- Cplx2: (TS28, western) PMID:7635198
- Ascl1: (TS21, RNA in situ) PMID:24952961; (TS28, RNA in situ) PMID:24952961; 6 more
- Ndufv3: (TS17, RNA in situ) PMID:12466854; (TS27, RT-PCR) PMID:12466855; 1 more
- Gdap7: (TS27, RT-PCR) PMID:10217254; (TS24, RT-PCR) PMID:10217254; 1 more
- Eps8l2: (TS28, knock-in reporter) PMID:24194600
- Tapbp: (TS28, RT-PCR) PMID:15112104
- Cebpz: (TS28, RT-PCR); (TS28, RT-PCR) PMID:8604343
- Fbxl20: (TS28, knock-in reporter) PMID:24194600
- Rnase1: (TS28, RT-PCR)
- Rhox1: (TS28, RNA in situ) PMID:24952961
- Pomt2: (TS28, RT-PCR) PMID:18490429; (TS28, northern) PMID:15383666; 1 more
- Chst3: (TS28, RT-PCR); (TS28, knock-in reporter)
- Mapk15: (TS28, knock-in reporter) PMID:24194600
- Lhx2: (TS19, RNA in situ) PMID:24952961; (TS19, RNA in situ) PMID:24146773; 6 more
- Gprc5b: (TS21, RNA in situ) PMID:24952961; (TS24, RNA in situ) PMID:24952961; 3 more
- Rbmxl1: (TS21, RT-PCR) PMID:16033648; (TS27, RT-PCR) PMID:16033648
- Ubn2: (TS24, RNA in situ) PMID:15582152; (TS22, RNA in situ) PMID:15582152
- Arf1: (TS27, RT-PCR) PMID:12466855; (TS28, knock-in reporter) PMID:24194600; 4 more
- Kcnip1: (TS28, RT-PCR) PMID:16112838; (TS23, RT-PCR) PMID:16112838; 2 more
- Fxr2 (FMR1 autosomal homolog 2): (TS27, RT-PCR) PMID:16033648; (TS28, western) PMID:21957233; 1 more
- Eci2: (TS28, knock-in reporter) PMID:24194600
- Creb3l4: (TS24, RNA in situ) PMID:24952961; (TS19, RNA in situ) PMID:24952961; 2 more
- Gm381: (TS21, RT-PCR) PMID:16033648
- Nle1: (TS28, RNA in situ) PMID:24952961; (TS28, RT-PCR) PMID:12383505; 2 more
- B3galt2: (TS26, northern) PMID:12633872; (TS19, RNA in situ) PMID:24952961; 7 more
- Dusp18: (TS23, RNA in situ) PMID:21267068
- Zfpl1: (TS28, knock-in reporter) PMID:24194600
- Gpc4: (TS17, RNA in situ) PMID:17107664; (TS21, RNA in situ) PMID:7657705; 2 more
- Crebbp: (TS26, western) PMID:9294190; (TS21, RNA in situ) PMID:24952961; 7 more
- Whrn: (TS24, RNA in situ) PMID:24952961; (TS17, RNA in situ) PMID:16434480; 5 more
- Lpar4: (TS27, western) PMID:41411209; (TS24, western) PMID:41411209; 1 more
- Nkx2-5: (TS28, RT-PCR) PMID:9895330
- Gdap5: (TS27, RT-PCR) PMID:10217254; (TS24, RT-PCR) PMID:10217254; 1 more
- Cited1 (Cbp/p300-interacting transactivator with Glu/Asp-rich carboxy-terminal domain 1): (TS28, RNA in situ) PMID:24952961; (TS24, RNA in situ) PMID:24952961; 3 more
- P3h1: (TS28, RT-PCR) PMID:19652424
- Ddx19a: (TS27, RT-PCR) PMID:16033648; (TS21, RT-PCR) PMID:16033648
- Cpne4: (TS28, RT-PCR) PMID:15953540
- Cd200: (TS23, RNA in situ) PMID:21267068; (TS28, RT-PCR) PMID:31202927
- Pkn1: (TS28, knock-in reporter) PMID:24194600
- Sox3: (TS17, RNA in situ) PMID:8625802; (TS19, RNA in situ) PMID:8625802; 1 more
- Ccn3 (cellular communication network factor 3): (TS28, RT-PCR) PMID:25871796; (TS26, RNA in situ) PMID:24952961; 9 more
- Ppfia2: (TS27, western) PMID:21618221; (TS28, knock-in reporter) PMID:24194600; 8 more
- Clpp: (TS28, northern) PMID:10754102
- H4c16: (TS28, RT-PCR) PMID:21605641; (TS27, RT-PCR) PMID:21605641
- Slc26a9: (TS23, RNA in situ) PMID:21267068
- Tfap4: (TS28, western) PMID:16924111; (TS22, RNA in situ) PMID:21122108; 9 more
- Pcdhac2: (TS21, RT-PCR) PMID:24698270; (TS28, western) PMID:19625505
- Daam2: (TS28, RT-PCR) PMID:26272686; (TS19, RNA in situ) PMID:24952961; 7 more
- Cfap126 (cilia and flagella associated protein 126): (TS28, RT-PCR) PMID:22153975
- Grem2 (gremlin 2, DAN family BMP antagonist): (TS26, RNA in situ) PMID:19073177; (TS20, knock-in reporter) PMID:9639362; 3 more
- Ralb: (TS24, RNA in situ) PMID:11025226; (TS22, RNA in situ) PMID:11025226; 1 more
- B3gat2: (TS28, RT-PCR) PMID:17883393; (TS26, RNA in situ) PMID:24952961; 7 more
- Coro7: (TS28, western) PMID:15327992; (TS23, RNA in situ) PMID:21267068; 1 more
- Dhx29: (TS28, knock-in reporter) PMID:24194600
- Adamts2: (TS21, RT-PCR) PMID:34248495
- Kidins220: (TS21, RT-PCR) PMID:26083449; (TS26, western) PMID:22048155; 6 more
- Pmm1 (phosphomannomutase 1): (TS25, RNA in situ) PMID:16115222; (TS27, immunohistochemistry) PMID:16115222; 2 more
- Hspa1l: (TS28, RT-PCR)
- Cfap276: (TS27, RT-PCR) PMID:31199454; (TS28, RT-PCR) PMID:31199454
- Klf6: (TS28, northern) PMID:10570007
- Ldhb: (TS24, northern) PMID:11331305; (TS23, RNA in situ) PMID:21267068
- Cldn13: (TS28, knock-in reporter) PMID:24194600; (TS28, RT-PCR) PMID:20844758
- Lbx2: (TS19, RNA in situ) PMID:10473138
- Ghsr: (TS28, RT-PCR) PMID:12746326; (TS24, RNA in situ) PMID:24952961; 3 more
- Arhgap25: (TS28, RNA in situ) PMID:24952961
- Dmrtb1: (TS19, RNA in situ) PMID:24952961; (TS24, RNA in situ) PMID:24952961; 8 more
- Heyl: (TS24, RNA in situ) PMID:24952961; (TS21, RNA in situ) PMID:24952961; 5 more
- Ddrgk1: (TS28, knock-in reporter) PMID:24194600
- Cacna1s: (TS22, RNA in situ) PMID:15582152; (TS24, RNA in situ) PMID:15582152; 1 more
- Aldh3a2: (TS28, RT-PCR) PMID:12128098
- Csrnp1: (TS28, northern) PMID:17726538
- Tuba1a: (TS26, RT-PCR) PMID:20466094; (TS27, RT-PCR) PMID:20466094; 9 more
- Sema3a: (TS28, northern) PMID:9331345; (TS28, RNA in situ) PMID:24952961; 7 more
- Gsn: (TS25, western) PMID:9819354; (TS28, RT-PCR) PMID:16059910; 2 more
- Rax: (TS28, RT-PCR) PMID:15703187; (TS26, RNA in situ) PMID:24952961; 4 more
- Spo11: (TS28, RT-PCR) PMID:10534402; (TS28, RT-PCR) PMID:10534401
- Maco1: (TS27, northern) PMID:15255972; (TS28, RNA in situ) PMID:15255972
- Lyl1: (TS19, RNA in situ) PMID:24952961; (TS24, RNA in situ) PMID:24952961; 3 more
- Gm45188: (TS28, RT-PCR) PMID:34861058
- Kif3b: (TS26, northern) PMID:7559760; (TS28, northern) PMID:7559760; 4 more
- Adra2a: (TS21, RNA in situ) PMID:24952961; (TS21, RNA in situ) PMID:22266179; 5 more
- Aatf: (TS19, RNA in situ) PMID:11071758; (TS19, knock-in reporter) PMID:11071758; 1 more
- Tpcn2: (TS28, knock-in reporter) PMID:24194600; (TS28, northern) PMID:19557428
- S100b: (TS21, RNA in situ) PMID:24952961; (TS28, western) PMID:24239551; 9 more
- Gabrb2: (TS21, RNA in situ) PMID:24952961; (TS28, RNA in situ) PMID:24952961; 5 more
- Slc6a2: (TS28, RNA in situ) PMID:24952961; (TS19, RNA in situ) PMID:24952961; 3 more
- Pgr: (TS26, RNA in situ) PMID:24952961; (TS28, RNA in situ) PMID:24952961
- Bach2: (TS28, northern) PMID:8887638; (TS28, RNA in situ) PMID:24952961; 6 more
- Tob2: (TS28, northern) PMID:10940559
- Nme6: (TS28, knock-in reporter) PMID:24194600
- Gaa: (TS28, northern) PMID:10233847
- Samd1: (TS26, RT-PCR) PMID:36810619; (TS24, RT-PCR) PMID:36810619
- Erbb4: (TS21, RNA in situ) PMID:24952961; (TS28, RNA in situ) PMID:24952961; 5 more
- Vwf: (TS28, northern) PMID:7681362
- Rala: (TS22, RNA in situ) PMID:11025226; (TS20, RNA in situ) PMID:11025226; 1 more
- Cntnap2: (TS28, knock-in reporter) PMID:26647347; (TS28, RT-PCR) PMID:26647347; 1 more
- Foxred2: (TS28, knock-in reporter) PMID:24194600
- Pcp4l1: (TS28, knock-in reporter) PMID:24194600; (TS28, RNA in situ) PMID:15053978; 3 more
- Egf: (TS28, RT-PCR); (TS24, RNA in situ) PMID:24952961; 2 more
- Pnpla6: (TS28, northern) PMID:10640712; (TS28, RNA in situ) PMID:10640712; 2 more
- Aifm1 (apoptosis-inducing factor, mitochondrion-associated 1): (TS28, western) PMID:26004228; (TS28, RT-PCR) PMID:26004228
- Scrt1: (TS28, RNA in situ) PMID:16773660
- Smarca4: (TS28, northern) PMID:9843504; (TS28, northern) PMID:7904967; 7 more
- Hccs (holocytochrome c synthetase): (TS28, RT-PCR)
- Ucn3: (TS26, RNA in situ) PMID:24952961; (TS28, RNA in situ) PMID:24952961
- Rab5a: (TS28, western) PMID:16621800; (TS28, knock-in reporter) PMID:24194600
- Klf7: (TS28, knock-in reporter) PMID:24194600; (TS28, RNA in situ) PMID:24952961; 4 more
- Hexa: (TS24, RT-PCR) PMID:17883393; (TS28, western) PMID:19166507; 9 more
- Nip7: (TS23, RNA in situ) PMID:21267068
- Kcnq2: (TS28, northern) PMID:9666519; (TS28, RT-PCR) PMID:10854243; 1 more
- Szt2: (TS25, northern) PMID:19624305; (TS28, RT-PCR) PMID:19624305; 2 more
- Matr3: (TS19, RT-PCR) PMID:25574029; (TS27, RT-PCR) PMID:25574029; 3 more
- Fbxo15: (TS28, northern) PMID:12787504
- Glra3: (TS28, knock-in reporter); (TS28, RT-PCR); 4 more
- Fgf4: (TS28, northern) PMID:9461194
- Rasgrp1: (TS28, RT-PCR) PMID:12817022; (TS21, RT-PCR) PMID:34248495
- Rgs5 (regulator of G-protein signaling 5): (TS23, RNA in situ) PMID:21267068; (TS28, RT-PCR); 2 more
- Fhod3: (TS23, RT-PCR) PMID:26272686; (TS25, RT-PCR) PMID:22509354; 2 more
- Ddc: (TS23, RT-PCR) PMID:34239874; (TS28, RNA in situ) PMID:24952961; 8 more
- Shox2: (TS28, RNA in situ) PMID:24952961; (TS21, RNA in situ) PMID:24952961; 6 more
- Tdg: (TS26, RNA in situ) PMID:9794235
- Rbm6 (RNA binding motif protein 6): (TS28, northern) PMID:10353602; (TS21, RT-PCR) PMID:16033648
- Osr2: (TS28, RT-PCR) PMID:37573958
- Rln3: (TS28, RNA in situ) PMID:24952961; (TS26, RNA in situ) PMID:24952961; 1 more
- Camk1g: (TS27, northern) PMID:12637513; (TS28, northern) PMID:12637513; 1 more
- Onecut2: (TS24, RNA in situ) PMID:24952961; (TS20, RNA in situ) PMID:12971999; 4 more
- Hcn1: (TS24, RNA in situ) PMID:24952961; (TS28, RT-PCR) PMID:34429357; 8 more
- Atp6v0d1: (TS28, RT-PCR); (TS28, RT-PCR) PMID:15537664; 2 more
- Kifap3: (TS23, RNA in situ) PMID:21267068
- Mrpl14: (TS28, RT-PCR) PMID:32987154
- Nfyb: (TS24, RNA in situ) PMID:24952961; (TS21, RNA in situ) PMID:24952961; 3 more
- Extl3: (TS28, northern) PMID:14618397
- Txnip: (TS28, knock-in reporter) PMID:24194600
- Blk: (TS17, immunohistochemistry)
- Fkbp9: (TS28, northern) PMID:10524204
- 1700021F13Rik: (TS25, RT-PCR) PMID:36318802
- Dglucy: (TS28, RT-PCR) PMID:28266638; (TS28, western) PMID:28266638
- Flt4: (TS28, RNA in situ) PMID:24952961; (TS28, RNA in situ) PMID:41565812; 4 more
- Deptor: (TS24, RNA in situ) PMID:24952961; (TS28, RNA in situ) PMID:24952961; 2 more
- Pak2 (p21 (RAC1) activated kinase 2): (TS26, western) PMID:20067919; (TS28, western) PMID:14517284
- Ncald: (TS28, knock-in reporter) PMID:24194600
- Rsad1: (TS28, knock-in reporter) PMID:24194600
- Clpx: (TS28, knock-in reporter) PMID:24194600
- Chkb: (TS23, RT-PCR) PMID:34702858; (TS25, RT-PCR) PMID:34702858; 4 more
- Rnft2: (TS28, knock-in reporter) PMID:24194600
- Kcnj9: (TS28, RT-PCR); (TS28, RT-PCR) PMID:11401431; 1 more
- Srrm1: (TS21, RT-PCR) PMID:16033648; (TS27, RT-PCR) PMID:16033648
- Ppp4r2: (TS28, knock-in reporter) PMID:24194600
- Chic1: (TS28, northern) PMID:9321471
- Pcdha9: (TS21, RT-PCR) PMID:24698270
- Capn3: (TS28, RT-PCR) PMID:18385073; (TS28, RT-PCR) PMID:10330145
- Ctnnbip1: (TS28, knock-in reporter) PMID:24194600; (TS28, RNA in situ) PMID:24952961; 4 more
- Pgbd5: (TS28, western) PMID:24180413
- Unc45a: (TS28, knock-in reporter) PMID:24194600
- Thpo: (TS22, RT-PCR) PMID:20667107; (TS20, RT-PCR) PMID:20667107; 3 more
- Srgap3: (TS20, RNA in situ) PMID:18343202
- Kat5: (TS28, northern) PMID:12036595; (TS28, northern) PMID:17517537
- Stip1: (TS22, immunohistochemistry) PMID:19760599
- Spon1: (TS22, RNA in situ) PMID:21440680
- Tmem256: (TS28, knock-in reporter) PMID:24194600
- Rtcb: (TS28, RT-PCR) PMID:36178098
- Ppargc1b: (TS27, RT-PCR) PMID:16033648; (TS21, RT-PCR) PMID:16033648
- Slc8a3: (TS28, RT-PCR) PMID:31202927; (TS28, western) PMID:12781968; 1 more
- Tbx10: (TS28, northern) PMID:9545502
- Pik3r3 (phosphoinositide-3-kinase regulatory subunit 3): (TS25, northern) PMID:7542745; (TS28, northern) PMID:7542745; 1 more
- Mcu: (TS21, western) PMID:30158529; (TS28, western) PMID:30158529; 2 more
- Bysl: (TS28, RT-PCR) PMID:17242206
- Padi2: (TS24, western) PMID:19830834; (TS26, western) PMID:19830834; 10 more
- Celf1: (TS27, western) PMID:11158314; (TS27, RT-PCR) PMID:16033648; 5 more
- Mtor: (TS26, RNA in situ) PMID:24952961; (TS28, RNA in situ) PMID:24952961; 4 more
- Gjb2: (TS24, northern) PMID:11501764; (TS22, northern) PMID:11501764; 5 more
- Smtnl2: (TS28, RT-PCR) PMID:31202927
- Mrm3: (TS28, knock-in reporter) PMID:24194600
- Ephb2: (TS19, RNA in situ) PMID:24952961; (TS28, RNA in situ) PMID:24952961; 5 more
- Slc22a2: (TS28, RT-PCR) PMID:10051314; (TS26, RT-PCR) PMID:34248495
- Cfdp1: (TS28, RT-PCR) PMID:32432658; (TS27, western) PMID:32432658; 1 more
- Galr1: (TS24, RNA in situ) PMID:24952961; (TS26, RNA in situ) PMID:24952961; 3 more
- Isoc1: (TS28, RNA in situ) PMID:24952961; (TS26, RNA in situ) PMID:24952961; 3 more
- Shc3 (src homology 2 domain-containing transforming protein C3): (TS27, northern) PMID:15716419; (TS23, northern) PMID:15716419; 14 more
- Ghrhr: (TS28, knock-in reporter) PMID:24194600
- Lzts3: (TS19, RNA in situ) PMID:21949185; (TS20, RNA in situ) PMID:21949185
- Mrps30: (TS28, RT-PCR) PMID:32987154
- Nedd1: (TS23, northern) PMID:8157664; (TS23, northern) PMID:1378265; 9 more
- Arhgef10l: (TS28, northern) PMID:12799088; (TS25, northern) PMID:12799088; 1 more
- Grm4: (TS24, RNA in situ) PMID:24952961; (TS26, RNA in situ) PMID:24952961; 4 more
- Kcnn3: (TS28, western) PMID:22416006
- Acta1: (TS28, RT-PCR)
- Arid1a: (TS17, RNA in situ) PMID:11318604
- Mir320: (TS28, RT-PCR) PMID:17597072
- Hoxa9: (TS21, RT-PCR) PMID:30992047; (TS23, RT-PCR) PMID:9657735
- Neurog2: (TS20, RNA in situ) PMID:8948587; (TS19, RT-PCR) PMID:18655203; 6 more
- Stx18: (TS28, knock-in reporter) PMID:24194600
- Ror1: (TS27, RT-PCR) PMID:27162350
- Insl6: (TS28, RT-PCR) PMID:19520787
- Il12a: (TS28, knock-in reporter) PMID:24194600
- Gdi1: (TS23, RNA in situ) PMID:21267068; (TS28, northern) PMID:7543319
- Mir323: (TS27, RT-PCR) PMID:19264764
- Aqp11: (TS28, knock-in reporter) PMID:24194600
- Casp3: (TS17, immunohistochemistry) PMID:19273598; (TS17, western) PMID:28894244; 19 more
- Pinx1: (TS27, RT-PCR) PMID:16033648; (TS21, RT-PCR) PMID:16033648
- Cldn14: (TS17, RNA in situ) PMID:12466854; (TS28, RT-PCR) PMID:12466854
- Lamb1 (laminin B1): (TS28, RNA in situ) PMID:24952961; (TS26, RNA in situ) PMID:24952961; 4 more
- Cfap92: (TS28, RT-PCR) PMID:15953540
- Pias4: (TS28, RT-PCR) PMID:10854042
- Slc47a1: (TS28, RT-PCR) PMID:11161784
- Ankrd26: (TS28, northern) PMID:18162531
- Htr5a: (TS28, RT-PCR)
- Spaca9: (TS28, RT-PCR) PMID:27914912
- Fgf2: (TS22, immunohistochemistry) PMID:9687490; (TS21, RT-PCR) PMID:11573950; 6 more
- Sytl1: (TS28, RT-PCR) PMID:11243866
- Slc26a5: (TS28, RT-PCR) PMID:7607678
- Ccm2l (cerebral cavernous malformation 2-like): (TS28, northern) PMID:22898778
- Timp1: (TS21, RT-PCR) PMID:11988080; (TS27, RT-PCR) PMID:11988080; 6 more
- Gnrh1: (TS28, RT-PCR) PMID:26110920; (TS26, RNA in situ) PMID:24952961; 10 more
- Gna14: (TS28, western) PMID:9687499
- Efna4 (ephrin A4): (TS21, RNA in situ) PMID:24952961; (TS28, RT-PCR) PMID:17039519; 2 more
- Bin1: (TS17, immunohistochemistry) PMID:10036185; (TS28, northern) PMID:8782822; 1 more
- Chst13: (TS28, RT-PCR) PMID:15953540
- C1qtnf7: (TS28, RT-PCR) PMID:18330590; (TS28, knock-in reporter) PMID:24194600
- Phospho1: (TS28, RT-PCR) PMID:31202927
- Gtpbp2: (TS28, knock-in reporter) PMID:24194600
- Pomt1: (TS28, northern) PMID:15383666; (TS20, RNA in situ) PMID:17456771; 3 more
- Pde10a: (TS24, RNA in situ) PMID:24952961; (TS19, RNA in situ) PMID:24952961; 3 more
- D11Pas74: (TS28, RT-PCR) PMID:12383505
- Crym: (TS21, RNA in situ) PMID:24952961; (TS28, RNA in situ) PMID:24952961; 5 more
- Rbm27: (TS27, RT-PCR) PMID:16033648; (TS21, RT-PCR) PMID:16033648
- Ppm1k (protein phosphatase 1K (PP2C domain containing)): (TS28, RT-PCR) PMID:22589535; (TS28, western) PMID:22589535
- Hap1: (TS20, RNA in situ) PMID:10713390; (TS27, western) PMID:11971876; 9 more
- Thrb: (TS21, RT-PCR) PMID:34248495; (TS28, RNA in situ) PMID:24952961; 6 more
- Kyat1 (kynurenine aminotransferase 1): (TS23, RNA in situ) PMID:21267068; (TS28, knock-in reporter) PMID:24194600
- Prkaca: (TS26, western) PMID:26582204; (TS26, western) PMID:20067919; 7 more
- Abca8b (ATP-binding cassette, sub-family A member 8b): (TS28, knock-in reporter) PMID:24194600
- Bche: (TS26, RNA in situ) PMID:24952961; (TS21, RNA in situ) PMID:24952961; 1 more
- Emilin1: (TS28, RT-PCR) PMID:14996434; (TS28, northern) PMID:12475644
- Mns1: (TS28, RT-PCR)
- Hhip (Hedgehog-interacting protein): (TS26, RNA in situ) PMID:24952961; (TS19, RNA in situ) PMID:24952961; 4 more
- Entrep1: (TS21, RNA in situ) PMID:24952961; (TS26, RNA in situ) PMID:24952961; 3 more
- Ache: (TS28, RT-PCR); (TS28, RNA in situ) PMID:24952961; 4 more
- Loxl1 (lysyl oxidase-like 1): (TS24, RNA in situ) PMID:24952961; (TS19, RNA in situ) PMID:24952961; 3 more
- Shc4: (TS17, immunohistochemistry) PMID:21117147; (TS17, RNA in situ) PMID:22948967; 7 more
- Kcnc3: (TS28, western) PMID:21912965; (TS28, RT-PCR) PMID:21912965; 4 more
- Atxn7: (TS28, western) PMID:12039035; (TS28, northern) PMID:12039035
- R3hdm1: (TS28, RT-PCR) PMID:19933188; (TS23, RT-PCR) PMID:19933188
- Hoxb3: (TS19, RNA in situ) PMID:24952961; (TS24, RNA in situ) PMID:24952961; 3 more
- Cldn11: (TS24, RNA in situ) PMID:24952961; (TS28, western) PMID:10919290; 4 more
- Ebag9 (estrogen receptor-binding fragment-associated gene 9): (TS28, western) PMID:11374862; (TS28, northern) PMID:11374862
- Etnk1: (TS21, RT-PCR) PMID:25218477; (TS17, RT-PCR) PMID:25218477; 2 more
- Btg3: (TS20, northern) PMID:9632145; (TS28, RNA in situ) PMID:22623674; 8 more
- Bbs7: (TS28, knock-in reporter) PMID:24194600
- Oplah: (TS28, knock-in reporter) PMID:24194600
- Pex13: (TS24, western) PMID:25982384
- Slc35a1: (TS28, northern) PMID:10578063
- Tacc3 (transforming, acidic coiled-coil containing protein 3): (TS27, RNA in situ) PMID:11025203
- Cops5: (TS27, RT-PCR) PMID:16033648; (TS28, northern) PMID:15183309; 3 more
- Mrpl32: (TS28, RT-PCR) PMID:32987154
- Cnot1 (CCR4-NOT transcription complex, subunit 1): (TS21, western) PMID:21741365; (TS28, western) PMID:21741365; 3 more
- Abcc1: (TS28, RNA in situ) PMID:24952961; (TS28, RT-PCR) PMID:17540781
- Sema4c: (TS24, RNA in situ) PMID:24952961; (TS21, RNA in situ) PMID:24952961; 7 more
- Crnkl1: (TS21, RT-PCR) PMID:16033648; (TS27, RT-PCR) PMID:16033648
- Zdhhc24: (TS28, knock-in reporter) PMID:24194600
- Nptn: (TS28, knock-in reporter) PMID:24194600
- Nxph1: (TS22, RNA in situ) PMID:21440680
- Atxn10: (TS24, western) PMID:21565611
- Tsc22d3 (TSC22 domain family, member 3): (TS28, RNA in situ) PMID:24952961; (TS24, RNA in situ) PMID:24952961; 3 more
- N4bp3: (TS28, knock-in reporter) PMID:24194600
- Elf4: (TS28, RNA in situ) PMID:24952961; (TS19, RNA in situ) PMID:24952961; 3 more
- Runx1: (TS28, northern) PMID:10903914; (TS26, RNA in situ) PMID:24952961; 8 more
- Enc1: (TS21, RNA in situ) PMID:24952961; (TS28, RNA in situ) PMID:24952961; 5 more
- Arf2: (TS28, western) PMID:38227057; (TS21, western) PMID:38227057; 2 more
- Adra1a: (TS28, RT-PCR) PMID:12093905
- Fbxo31: (TS28, knock-in reporter) PMID:24194600
- Mannr: (TS28, knock-in reporter) PMID:26034286
- Qdpr: (TS21, RNA in situ) PMID:24952961; (TS28, RNA in situ) PMID:24952961; 3 more
- Eif1b: (TS28, knock-in reporter) PMID:24194600
- Nkd2 (naked cuticle 2): (TS21, RNA in situ) PMID:24952961; (TS24, RNA in situ) PMID:24952961; 3 more
- Lvrn: (TS28, RT-PCR) PMID:30745494
- Trmt112: (TS20, RT-PCR) PMID:22685353; (TS26, RT-PCR) PMID:22685353; 2 more
- Tomm20: (TS28, western) PMID:30158529; (TS27, western) PMID:30158529; 1 more
- Cldnd1 (claudin domain containing 1): (TS28, RT-PCR) PMID:21276448
- Kcnn1: (TS28, knock-in reporter) PMID:24194600
- Dkk2: (TS28, RNA in situ) PMID:24952961; (TS19, RNA in situ) PMID:24952961; 5 more
- Eda2r: (TS28, RT-PCR) PMID:14749376; (TS18, RT-PCR) PMID:25681390
- Zzef1: (TS28, knock-in reporter) PMID:24194600
- Adam11: (TS23, RNA in situ) PMID:21267068; (TS28, knock-in reporter) PMID:24194600
- Plagl1: (TS21, knock-in reporter) PMID:15647320; (TS28, RT-PCR) PMID:10757814; 15 more
- Pkib: (TS28, RT-PCR)
- Ift74: (TS28, knock-in reporter) PMID:24194600
- Fbxw4: (TS26, RNA in situ) PMID:24952961; (TS24, RNA in situ) PMID:24952961; 3 more
- Cd2: (TS28, RT-PCR)
- Emc6: (TS28, knock-in reporter) PMID:24194600
- Eya3 (EYA transcriptional coactivator and phosphatase 3): (TS28, northern) PMID:9049631; (TS28, RT-PCR) PMID:19102749; 1 more
- Sds: (TS28, RT-PCR) PMID:15757516
- Ncoa4: (TS28, western) PMID:20354146; (TS28, RT-PCR) PMID:20354146
- Sox2ot: (TS28, RNA in situ) PMID:19767420; (TS28, RT-PCR) PMID:19767420; 2 more
- Chrna4 (cholinergic receptor, nicotinic, alpha polypeptide 4): (TS28, RT-PCR) PMID:12225896; (TS25, northern) PMID:10095079; 8 more
- Pla2g2e: (TS28, northern) PMID:10531313
- Elfn2: (TS23, RNA in situ) PMID:21267068; (TS28, knock-in reporter) PMID:24194600
- Vopp1: (TS23, RNA in situ) PMID:21267068; (TS28, knock-in reporter) PMID:24194600
- Cdc25c: (TS28, RT-PCR) PMID:36675024
- Tbxa2r: (TS28, RT-PCR)
- Bmp2: (TS17, RNA in situ) PMID:19393343
- Ncstn: (TS27, western) PMID:18456655; (TS21, RNA in situ) PMID:24952961; 7 more
- Coil: (TS23, western) PMID:28337219; (TS26, western) PMID:28337219; 2 more
- Wfs1: (TS24, RNA in situ) PMID:24952961; (TS26, RNA in situ) PMID:24952961; 1 more
- E2f3: (TS20, western) PMID:10853823; (TS28, western) PMID:10853823; 7 more
- Etfbkmt: (TS28, knock-in reporter) PMID:24194600
- Foxp1: (TS21, RNA in situ) PMID:24952961; (TS24, RNA in situ) PMID:24952961; 6 more
- Lratd2: (TS21, RNA in situ) PMID:14651920; (TS25, RNA in situ) PMID:14651920
- Smn1: (TS28, northern) PMID:9434164; (TS28, northern) PMID:9070939; 8 more
- Nek1: (TS28, western) PMID:25030234; (TS28, western) PMID:16603261
- Pcdh17: (TS28, western) PMID:25199687; (TS25, RT-PCR) PMID:23920377; 2 more
- Akr1a1: (TS28, northern) PMID:10842086
- Ypel3: (TS28, knock-in reporter) PMID:24194600
- Zeb2 (zinc finger E-box binding homeobox 2): (TS21, RNA in situ) PMID:24952961; (TS19, RNA in situ) PMID:24952961; 8 more
- Uri1: (TS23, RNA in situ) PMID:21267068; (TS23, immunohistochemistry) PMID:9878255; 2 more
- Sqle: (TS28, RT-PCR)
- Ca8: (TS28, northern) PMID:12531530; (TS28, RT-PCR) PMID:31202927; 2 more
- Adgra1: (TS28, knock-in reporter) PMID:24194600; (TS19, RNA in situ) PMID:24952961; 4 more
- Cyp4b1: (TS28, RT-PCR) PMID:15752708; (TS28, RT-PCR) PMID:12745259
- Tubb2a: (TS27, northern) PMID:3839797; (TS22, RT-PCR) PMID:23246003; 7 more
- Tspyl4: (TS23, RNA in situ) PMID:21267068
- Mirc6: (TS28, RT-PCR) PMID:29337408
- Mtcp1: (TS28, RT-PCR)
- Zfp60: (TS28, knock-in reporter) PMID:24194600; (TS23, RNA in situ) PMID:21267068
- Txndc15: (TS23, western) PMID:41518077
- App: (TS19, western) PMID:22782894; (TS25, RNA in situ) PMID:11032903; 12 more
- Sart3: (TS21, RT-PCR) PMID:16033648; (TS27, northern) PMID:10761712; 5 more
- Eaf1: (TS28, knock-in reporter) PMID:24194600
- St8sia2: (TS27, RNA in situ) PMID:9231707; (TS28, RT-PCR) PMID:9499389; 15 more
- Strn4: (TS28, knock-in reporter) PMID:24194600
- E330034G19Rik: (TS27, RT-PCR) PMID:17567914
- Ncoa5: (TS25, northern) PMID:11113208
- Ppil1: (TS23, RNA in situ) PMID:21267068
- Glcci1: (TS21, RNA in situ) PMID:24952961; (TS19, RNA in situ) PMID:24952961; 3 more
- Pgm2l1 (phosphoglucomutase 2-like 1): (TS23, RNA in situ) PMID:21267068
- Pax7: (TS26, RNA in situ) PMID:24952961; (TS17, RNA in situ) PMID:1982921; 5 more
- Tab3: (TS21, RT-PCR) PMID:17431699; (TS28, RT-PCR) PMID:17431699
- Ccdc184: (TS23, RNA in situ) PMID:21267068
- A630031M23Rik: (TS22, RNA in situ) PMID:15582152; (TS24, RNA in situ) PMID:15582152
- Spata6: (TS28, knock-in reporter) PMID:24194600; (TS28, western) PMID:12771232
- Tbrg1: (TS28, northern) PMID:7654366
- Zfp423: (TS27, western) PMID:17151198; (TS28, RT-PCR) PMID:16943432; 4 more
- Cfap206: (TS28, RT-PCR) PMID:32376681; (TS24, RNA in situ) PMID:32376681
- Acad9: (TS28, RT-PCR) PMID:15953540
- Ino80: (TS28, northern) PMID:26975355
- Ptms: (TS28, knock-in reporter) PMID:24194600
- Efna2: (TS26, RNA in situ) PMID:24952961; (TS28, RT-PCR) PMID:17039519; 4 more
- Wdr47: (TS26, immunohistochemistry) PMID:39609633; (TS23, RNA in situ) PMID:21267068; 3 more
- Stx16 (syntaxin 16): (TS28, western) PMID:37848288; (TS28, knock-in reporter) PMID:24194600
- Dcn: (TS28, RNA in situ) PMID:24952961; (TS17, RT-PCR) PMID:19998061; 12 more
- Cbx2: (TS28, knock-in reporter) PMID:24194600; (TS17, RNA in situ) PMID:16786585
- Ctsc: (TS28, RT-PCR)
- Rcor1: (TS23, RNA in situ) PMID:21122108; (TS22, RNA in situ) PMID:15582152; 4 more
- Mir16-1: (TS28, RT-PCR) PMID:24982181
- Chrna9: (TS28, RNA in situ) PMID:24952961
- Rnf166: (TS28, western) PMID:33130818; (TS28, RT-PCR) PMID:33130818
- Pcdha: (TS28, RT-PCR) PMID:19625505; (TS25, RT-PCR) PMID:19956686; 1 more
- Abcb1b: (TS23, RT-PCR) PMID:20709040; (TS26, RT-PCR) PMID:20709040
- Prkd1: (TS28, western) PMID:10882525; (TS17, RNA in situ) PMID:16377259; 4 more
- Ptprv: (TS28, northern) PMID:15042706
- Anxa2: (TS26, RNA in situ) PMID:24952961; (TS19, RNA in situ) PMID:24952961; 2 more
- Shc2: (TS23, northern) PMID:15716419; (TS20, western) PMID:15716419; 14 more
- Coq7: (TS27, western) PMID:11585841
- Nrxn2: (TS24, RNA in situ) PMID:15582152; (TS27, northern) PMID:7722633; 4 more
- Avpr1b (arginine vasopressin receptor 1B): (TS28, RT-PCR)
- Nif3l1: (TS28, northern) PMID:11124544
- Slitrk2: (TS26, RNA in situ) PMID:19924824; (TS22, RNA in situ) PMID:15582152; 2 more
- mt-Nd6: (TS22, RNA in situ) PMID:15582152; (TS24, RNA in situ) PMID:15582152
- Magi3 (membrane associated guanylate kinase, WW and PDZ domain containing 3): (TS28, RT-PCR) PMID:15652357; (TS28, western) PMID:15652357
- Recql4: (TS28, northern) PMID:19720120; (TS28, knock-in reporter) PMID:24194600
- Plekha8: (TS28, knock-in reporter) PMID:24194600
- Kat6b: (TS28, northern) PMID:10821753; (TS28, northern) PMID:22331353; 3 more
- Atf2: (TS24, RNA in situ) PMID:24952961; (TS28, knock-in reporter) PMID:24194600; 7 more
- B3gnt3: (TS28, RT-PCR)
- Grik2 (glutamate receptor, ionotropic, kainate 2 (beta 2)): (TS28, RNA in situ) PMID:24952961; (TS28, RT-PCR); 5 more
- Reg3g: (TS22, RNA in situ) PMID:15582152; (TS24, RNA in situ) PMID:15582152
- Tfam: (TS19, RNA in situ) PMID:24952961; (TS21, RNA in situ) PMID:24952961; 3 more
- Trpm7: (TS28, knock-in reporter) PMID:24194600; (TS28, western) PMID:37824328
- Cd59a: (TS21, RNA in situ) PMID:24952961; (TS28, RNA in situ) PMID:24952961; 7 more

Structure: brain
Identifier: EMAPA:16894
Parent terms: is a organ; part of central nervous system; part of head
Child terms with annotated genes: forebrain (9265); hindbrain (7018); midbrain (5710); brain venous system (4); brain meninges (305); brain ventricle (649); brain floor plate (10); brainstem (2765); brain ventricular layer (3784); brain marginal layer (11); brain mantle layer (42); choroid plexus (2708); brain subventricular zone (1341); midbrain-hindbrain junction (202); brain blood vessel (87); brain ependyma (126); brain gray matter (7433); brain vascular element (180); brain white matter (337); circumventricular organ (13); forebrain-midbrain boundary region (1002); brain roof plate (1935); brain ventricle and choroid plexus (2866); neuromere (282)
